Organism: Canis lupus familiaris
Source: Gene Ontology annotations
Aspect: biological process
Evidence codes: IEA electronic annotation

Genes annotated directly (1):
- TNFRSF8 (TNF receptor superfamily member 8): involved in, IEA

GO term: positive regulation of TRAIL production
Any process that activates or increases the frequency, rate, or extent of TRAIL production.
Identifier: GO:0032759
Synonyms: up regulation of TRAIL production; up-regulation of TRAIL production; upregulation of TRAIL production
Parent terms: is a regulation of TRAIL production; is a positive regulation of tumor necrosis factor superfamily cytokine production
Regulates: positively regulates TRAIL production
